Relations of Homo sapiens ACTR1B in MSigDB transcription factor motif sets, through Pathway Commons

ACTR1B has its expression controlled by ATF3; GTF2A1; GTF2A2.